Set: LINC01387
Species: Homo sapiens
Database: Enrichr library lncHUB lncRNA Co-Expression
Set type: genes whose expression correlates most with the named gene across public RNA-seq samples
Resource: https://amp.pharm.mssm.edu/lnchub/

Genes (100):
ACO2 ACSS3 AP5M1 ARL6 ATP10D ATP5F1A ATP6AP2 ATP6V0A4 ATP6V0C ATP6V0D2 ATP6V1A ATP6V1B1 ATP6V1D ATP6V1G3 BSND CA12 CFTR CKMT2 CLCNKB CLDN8 CLNK CNTNAP5 CR1L DMRT2 DUSP15
ERP27 EVI5L FGF9 FOXI1 FOXI2 GABARAPL1 GALNT17 GCOM1 GLDN GPD1L GPRC6A HEPACAM2 HSD11B2 IDH3A INSYN1 KATNAL2 KIF13B KIF21A KLHL3 KLK15 KRTAP5-3 KRTAP5-8 LAMB4 LHX9 LIN7A
LOC107983987 LRRC14B LYSMD2 MOB1B MUC20 MYRIP MYZAP NKX6-1 NNT NR3C2 ODAD3 OGDH OGDHL OR1L8 OR4K17 OXCT1 PACRG PCNX4 PDE1C PFKM PLA2G4F PLCG2 PLCL2 PNPLA8 PPARGC1A
PRKAG2 PVALB PXK RCAN2 RNF152 RTP2 SCIN SLC43A2 SLC4A1 SLC4A9 SLIT2 SMIM34 STAP1 STPG2 SYT10 SYT17 TANGO2 TBC1D1 TBC1D14 TFCP2L1 THSD7A TMEM116 TMEM213 TMEM38A TSPAN5
